# nuclear RNA export factor complex

Organism: Macaca mulatta
Source: Gene Ontology annotations
Aspect: cellular component
Evidence codes: IEA electronic annotation

A protein complex that contains two proteins (know in several organisms, including Drosophila, as NXF1 and NXF2) and is required for the export of the majority of mRNAs from the nucleus to the cytoplasm; localized in the nucleoplasm and at both the nucleoplasmic and cytoplasmic faces of the nuclear pore complex; shuttles between the nucleus and the cytoplasm.

Genes annotated directly: part of, IEA (4):
- NXT2 (nuclear transport factor 2 like export factor 2)
- NXF3 (nuclear RNA export factor 3)
- NXT1 (nuclear transport factor 2 like export factor 1)
- NXF1 (nuclear RNA export factor 1)

Identifier: GO:0042272
Synonyms: Mex67-Mtr2 complex; NXF1-NXT1 complex; TAP-p15 complex
Parent terms: is a nuclear protein-containing complex
